Organism: Homo sapiens
Source: Rat Genome Database disease ontology annotations
Evidence codes: EXP inferred from experiment; IAGP association of genotype and phenotype; IDA direct assay; IEP expression pattern

Genes annotated directly (10):
- ACE (angiotensin I converting enzyme): EXP from CTD PMID:11956052
- ADD1 (adducin 1): IAGP PMID:18679149
- C3 (complement C3): severity, IEP PMID:3491693
- CFB (complement factor B): severity, IEP PMID:3491693
- CFD (complement factor D): EXP from CTD PMID:16527897
- CFH (complement factor H): EXP from CTD PMID:20694013 | exacerbates, IDA PMID:19047406 | treatment, IDA PMID:25143339
- CFHR3 (complement factor H related 3): EXP from CTD PMID:20694013
- CPB2 (carboxypeptidase B2): IAGP PMID:14717966
- FCGR2A (Fc gamma receptor IIa): IAGP PMID:10792385 | severity, IAGP PMID:11812402
- IL4 (interleukin 4): susceptibility, IAGP PMID:20016407

Further genes annotated to more specific terms (10):
- C9 (complement C9)
- MARCO (macrophage receptor with collagenous structure)
- CD46 (CD46 molecule)
- TLR4 (toll like receptor 4)
- TLR2 (toll like receptor 2)
- MMP13 (matrix metallopeptidase 13)
- NOD2 (nucleotide binding oligomerization domain containing 2)
- CFP (complement factor properdin)
- MMP9 (matrix metallopeptidase 9)
- SLC11A1 (solute carrier family 11 member 1)

Disease: Meningococcal Infections
Infections with bacteria of the species NEISSERIA MENINGITIDIS.
Identifier: DOID:9008366
Synonyms: Meningococcal Infection
Parent terms: is a Neisseriaceae Infections
Child terms with annotated genes: meningococcal meningitis (10)
